Disease: familial episodic pain syndrome 2
Species: Rattus norvegicus
Database: Alliance of Genome Resources disease annotations
Description: A familial episodic pain syndrome characterized by adult-onset of paroxysmal pain mainly affecting the distal lower extremities that has material basis in heterozygous mutation in the SCN10A gene on chromosome 3p22.
Identifier: DOID:0111730
Synonyms: FEPS2
Parent terms: is a autosomal dominant disease; is a familial episodic pain syndrome
Evidence codes: IEA electronic annotation

Associated genes (1):
- Scn10a (sodium voltage-gated channel alpha subunit 10): implicated via orthology, IEA based on SCN10A (Hsa)
